locomotory exploration behavior
Homo sapiens, Harmonizome dataset GO Biological Process Annotations 2015

The specific movement from place to place of an organism in response to a novel environment. (Gene Ontology, GO_0035641)

Link: http://amigo.geneontology.org/amigo/term/GO:0035641
Set type: biological process

Genes (8):
CRH, CRHR1, DLG4, LRRK2, LSAMP, NLGN2, PRKCE, TNR
